Disease: autosomal recessive distal hereditary motor neuronopathy 7
Species: Rattus norvegicus
Database: Rat Genome Database disease ontology annotations
Description: An autosomal recessive distal hereditary motor neuronopathy characterized by onset of lower leg weakness in the first decade and that has material basis in homozygous or compound heterozygous mutation in the VWA1 gene on chromosome 1p36.
Identifier: DOID:0081426
Synonyms: distal hereditary motor neuropathy, autosomal recessive 7; hereditary motor neuropathy with myopathic features; HMNMYO; HMNR7
Parent terms: is a autosomal recessive distal hereditary motor neuronopathy; is a muscular dystrophy
Evidence codes: ISO sequence orthology

Genes annotated directly (1):
- Vwa1 (von Willebrand factor A domain containing 1): ISO from OMIM; ISO from ClinVar PMID:16407285
